# NONMMUG021946

Organism: Mus musculus
Source: miEAA, NPInter precursor

microRNAs (6):
- mmu-mir-455
- mmu-mir-125a
- mmu-mir-122
- mmu-mir-214
- mmu-mir-125b-1
- mmu-mir-200b
